Organism: Homo sapiens
Source: Harmonizome dataset HMDB Metabolites of Enzymes
Set type: metabolite
Association: protein-metabolite associations by manual literature curation
Measurement: association by literature curation

Genes (34):
MOGAT2 APOA4 PNLIPRP2 LIPG APOE APOC3 LPL PNPLA3 MOGAT1 MTTP CPT2 DGAT2 APOB CPT1A DGAT1 CEL CETP PNLIP CPT1B CES1 LIPC LIPF MOGAT3 PLB1 APOA5
PNLIPRP1 CD36 SLC27A1 P4HB APOA1 MGLL LIPA PNPLA4 LIPE

Gene list: TG(20:1(11Z)/22:4(7Z,10Z,13Z,16Z)/18:4(6Z,9Z,12Z,15Z))
Link: http://www.hmdb.ca/metabolites/HMDB50712
